# RHOXF2 (Rhox homeobox family member 2)

Organism: Homo sapiens
Source: ChEA3 tissue library, hematopoietic
Content: genes co-expressed with the factor in samples of this tissue

Co-expressed genes (300):
HBE1, CSAG1, MAGEB2, MAGEA6, AC012512.1, VENTXP3, KRT12, MAGEB1, TMEM247, DSCR4, MAGEC1, HJV, POLR2CP1, MAGEA2B, GAGE1, MAGEA9B, ALDH1A2, GAGE2A, SSX1, CT55, PAGE5, COLGALT2, CPED1, PRAME, CTD-2134P3.2,
PAGE1, SNCG, FGF21, FMR1NB, NMU, RP11-215A19.2, RFPL4B, UQCRH, SPRR2D, OR51B4, NAA11, MTNR1A, AC006538.4, GAGE12F, GAGE12G, CSAG3, HBZ, MAGEA12, MAGEA2, OR8G3, KLK13, VCX, RP11-702C7.1, RP11-30H9.1, OR2AT4,
TNNI3, REEP6, ASNS, ABCB10P4, CCDC116, DSCR8, RP11-622O11.5, XAGE3, ERICH2, RPL23AP24, KLK1, FOXD3, NCOR1P2, CT47A1, RP4-613B23.5, SLC25A24P2, PES1P1, PASD1, MAGEA3, SPATC1L, PFDN6, PPDPFL, RP11-555K2.2, GBX2, GAGE2E,
FOXL2, BCL2L12, HEPH, ATP5MF, RANBP1, CD164L2, DUSP13B, RP13-16H11.9, GAGE13, RP11-408A13.2, RP13-77O11.8, SSX15P, RPL23AP47, ASNSP1, HAPLN2, MYBPHL, TMUB1, HOXB9, SNAI1P1, LINC01556, CDC45, OR52D1, ZNF280A, RP11-554D14.2, XAGE1B,
MAGEC2, NOTUM, PMPCAP1, MEIOB, SYT14P1, CYP1D1P, RP11-536P16.5, OR51K1P, MAGEA1, GAGE12J, IQCF6, H2AC1, CTC-360G5.8, RP11-347H15.5, CHAC1, FXYD1, SSBP1, XAGE1A, VENTXP5, RP11-561C5.4, RP11-555K2.1, GS1-600G8.4, LUZP4, AC104131.1, CBS,
CFAP95, SDF2L1, CYCS, NXF2, CATSPERZ, FAM178B, IMPDH1P4, VENTXP7, RP11-564D11.3, OR51Q1, ST6GALNAC1, RP11-104C4.4, GTSF1, UBE2L3, IGHVII-44-2, RAC3, SYNGR3, SOHLH1, ALG1L13P, HSPE1, SSX2B, TGIF2LX, IGHVII-46-1, RAD21L1, ATP5PF,
MAGEA9, RP11-655G22.2, H2BC1, SPDYC, YDJC, RPL23AP21, SAGE1, AC104389.2, KISS1R, OR7E39P, PKP3, TNNT1, OR7E12P, SLC25A24P1, TDH, OPLAH, ATP5MK, TUBA3C, CT45A10, RP11-626A5.2, CT45A2, RPL23AP45, WI2-1896O14.1, DDIT4, CT47A10,
CT47A2, CT47A3, CT47A4, CT47A5, CT47A8, CT47A9, SPMIP3, SEPTIN5, GAGE12C, GAGE12D, CYP2F2P, TMEM54, NRBF2P2, GFY, CTCFL, H2BP2, KRT10, ITPKA, AP000705.6, MAGEB16, ECI1, STAR, RP11-196G11.1, B4GALNT1, PYCR1,
LONP1, GAL, KIF2C, CCL26, PTTG1, RP11-111E14.2, ROR2, MIMS3P, EN1, AC103563.3, SESN2, FDXR, PDAP1, H1-2, CTD-2269E23.2, RP11-152F13.10, MAG, CH17-232I21.1, VCX3A, DCAF4L2, C19orf81, RP1-20N18.4, H3C13, FOXA3, RP11-86K22.1,
RP6-186E3.1, VARS1, TRAP1, TUFMP1, CICP23, MDK, RAP2CP1, NDUFS6, RPL23AP60, PLCD1, RNASEH1P1, OR8G5, UBE2S, ARHGEF25, PPIH, RP11-1281K21.1, ARHGAP6, GTF2H4, TRGV6, SLC9A3P2, CST9LP2, PEX14, SARS1, C11orf98, RP11-295D4.7,
H2AC11, GRIN2D, CKS1B, OR10D3, CTD-2269E23.3, SEPTIN8, TOB2P1, CELSR2, S100A1, HMGN1P18, HBG1, NDUFS5, FLNC, HSPB3, NDUFC2-KCTD14, GDF2, RP11-274M17.1, CTAG2, DLX1, RP11-466P24.5, AARS1, CCNO, ABCB10P3, HDGFL1, SNRPG,
WBP1LP11, CSPG5, UBAC1, BUD31, KRT10-AS1, EBLN1, MRPL41, CTD-2535L24.2, OR4G1P, BOLA3, TBX18, RP11-288C17.1, VCX3B, ISL2, PDE4DIP, RP11-344N17.3, DYNLRB1, ETV4, OTX1, DNPH1, MED15P4, HOXC9, SSX3, RP11-21I4.3, OR6E1P
